# hereditary sensory and autonomic neuropathy type 1

Organism: Xenopus tropicalis
Source: Alliance of Genome Resources disease annotations
Evidence codes: IEA electronic annotation

A hereditary sensory and autonomic neuropathy characterized by slowly progressing, prominent, predominantly distal sensory loss and autonomic disturbances with juvenile or adult onset and autosomal dominant inheritance.

Associated genes (3):
- sptlc1 (serine palmitoyltransferase, long chain base subunit 1): implicated via orthology, IEA based on Spt-I (Dme)
- sptlc2 (serine palmitoyltransferase, long chain base subunit 2): implicated via orthology, IEA based on lace (Dme)
- sptlc3 (serine palmitoyltransferase, long chain base subunit 3): implicated via orthology, IEA based on lace (Dme)

Further genes annotated to more specific terms (3):
atl1, atl3, dnmt1

Identifier: DOID:0070162
Synonyms: hereditary sensory and autonomic neuropathy type I; hereditary sensory neuropathy type 1; hereditary sensory neuropathy type I; HSAN1; HSN1
Parent terms: is a hereditary sensory and autonomic neuropathy; is a autosomal dominant disease
Child terms with annotated genes: hereditary sensory and autonomic neuropathy type 1A (1); hereditary sensory neuropathy type 1F (1); hereditary sensory neuropathy type 1D (1); hereditary sensory and autonomic neuropathy type 1C (1); hereditary sensory neuropathy type 1E (1)
